Myeloid Leukemia, Accelerated Phase
Rattus norvegicus, Rat Genome Database disease ontology annotations

The phase of chronic myeloid leukemia following the chronic phase (LEUKEMIA, MYELOID, CHRONIC-PHASE), where there are increased systemic symptoms, worsening cytopenias, and refractory LEUKOCYTOSIS.

Identifier: DOID:9001865
Synonyms: Leukemia, Myelogenous, Aggressive Phase; Leukemia, Myeloid, Aggressive-Phase; Myelogenous Leukemia, Chronic, Aggressive Phase; Myeloid Leukemia, Chronic, Accelerated Phase; Myeloid Leukemia, Chronic, Aggressive Phase
Parent terms: is a chronic myeloid leukemia
Evidence codes: ISO sequence orthology

Genes annotated directly (2):
- Bmi1 (BMI1 proto-oncogene, polycomb ring finger): ISO from CTD PMID:24571310
- Mir150 (microRNA 150): ISO PMID:21501493
